Organism: Drosophila melanogaster
Source: FlyBase phenotype annotations (phenotypic class, or the anatomical structure affected)

Genes whose perturbation gives this phenotype (2):
- hh (hedgehog): hh<19> PMID:8951072
- SoxN (SoxNeuro): SoxN<GA1192> PMID:12183372

Phenotype: neuroblast NB5-1
Neuroblast that delaminates at S5 in the medial column that generates approximately 6-9 local interneurons, some of which project across the posterior commissure (Schmid et al., 1999). In the embryo, one of these cells can be found in each hemisegment from S2-A8 (Birkholz et al., 2013; Urbach et al., 2016). It does not generate a postembryonic lineage and, at least in thoracic segments, it is lost before the end of embryogenesis (Lacin and Truman, 2016).
Identifier: FBbt:00001424
Synonyms: lineage 26 neuroblast; lineage NB5-1 neuroblast; NB 26; neuroblast 26; neuroblast NB5-1
Parent terms: is a stage 5 neuroblast; is a segmentally-repeated neuroblast
